TOX (Homo sapiens): relations recorded in curated interaction databases

TOX interacts with ATF1 (BioGRID) [PMID 29884807]; BANP (IntAct/BioGRID) [PMID 32296183]; DMRTB1 (IntAct/BioGRID) [PMID 32296183]; FUS (BioGRID) [PMID 29884807]; GRAP (IntAct/BioGRID) [PMID 32296183]; KLK6 (IntAct) [PMID 32814053]; KRTAP12-1 (IntAct/BioGRID) [PMID 32296183]; KRTAP26-1 (IntAct/BioGRID) [PMID 32296183]; RHOF (BioGRID) [PMID 31871319]; TOX2 (IntAct/BioGRID) [PMID 28514442, 33961781]; ZDHHC17 (IntAct/BioGRID) [PMID 24705354].